ZNF648 (zinc finger protein 648)
Homo sapiens, ChEA3, ARCHS4 co-expression library

Content: the 300 genes whose expression follows the factor's most closely across public RNA-seq samples

Co-expressed genes (300):
FOXD4 SPATA31D2P IGHVII-30-1 OR13C5 RARRES2P9 CEND1P1 MRPS33P4 KNOP1P3 OR10V2P ENPP7P9 ACTR3BP3 ASS1P4 ASB9P1 IGHVIII-38-1 SETP1 COPS5P1 SPDYE14 IGHV3-50 PHKG1P4 IFNL4P1 KRTAP1-4 OR6C4 ATP12A ELOA3BP LYPLA1P2
TCEA1P3 OR2Y1 OR5AR1 TAS2R20 TTBK2 OR11H1 MRPS33P2 SERPINB3 TMCC1P1 UBA52P9 TEX13A KRT18P44 YRDCP3 GABARAPL3 VN1R25P BTG3P1 OR4F13P EIF4BP9 RPL39P29 FER1L6 SAPCD2P4 NDUFS5P5 IGKV2OR22-3 FRMPD2B LARP7P2
PRELID3BP2 BPIFA1 CES5A HPRT1P3 NMNAT1P1 CST11 OR7D4 OR2G1P IGKV3OR2-5 MAGEB18 ANKRD54P1 OR56B1 NEFL GAPDHP48 THUMPD1P1 OR2A4 GUSBP10 OR4N4 OR2T10 OR5H4P ERVFRD-3 KPNA5 OR8V1P TPRX1P1 FAM27D1
FAM27E2 KRT8P24 MTND6P25 OR1F12P TBC1D8B ANP32BP3 NXF4 ARMC10 DRD5 ADGRF1 FAM90A8 OR7E12P WDR87 SERPINB8P1 VN1R34P DRC11 OR4A3P ZBTB42 SHLD2P2 VN2R9P NPAP1P6 ESRRG OR2W5 SLC25A52 ABCB10P1
NR6A1 HS3ST5 PRG2 OR51F1 TLR12P HNRNPFP1 CES3 KLHL33 RPS10P21 MRPL49P2 OPHN1 VENTXP3 CLEC20A NEFM ESRRAP2 OR11H6 OR7E158P USP8 ABHD17AP8 RBMXL2 TDRD15 DND1 DNM1P28 TMEM232 TSGA10IP
OR1I1 PKP4P1 RASEF MTATP6P13 NLGN4X KRTAP19-1 NDUFB9P3 SLC27A5 LNX2 MAP3K19 ME2P1 ORC6 MTND4P18 OR52P2P SLC35E3 PAICSP5 NAV3 MAB21L1 PPP1R26P2 BHLHA9 CICP24 VDAC1P9 LRRC37A11P SLPI DUX4L20
DUX4L22 DUX4L23 DUX4L24 POM121L2 LRRC37A6P NANOG LRP6 PRAMEF32P AKR1B10P2 SPPL2C ZAN LRRC37A17P ST6GALNAC2P1 MC2R TMEM174 OR56B4 RBM12B OR51A5P MPC1L OR4D9 HOXB13 POU6F2 WFDC2 ARHGAP42P3 FAM90A7
ACTG1P18 GOLGA8DP MAGEB6 TSPY12P POLR2CP1 ADCY10P1 CCDC122 LGR5 SBF1P1 ORC4 SEMA6A HDX GFRA3 UNC93B7 BAGE2 ARMC3 IL17REL NPM1P11 CDRT15L2 TMPRSS4 ZNF736P10Y MTCYBP11 MOCS1P1 MTND4P9 MTCYBP10
OR1R1 ZNF445 MAN1A2P1 ZCCHC24 ZC2HC1A ADM2 SNX33P1 OR9M1P EHF EIF4BP4 IRGQ MGAT4D GOLGA8K KLHL23 CFAP263 OLA1P2 FUT2 DPY19L2P2 FBXO36P1 CYP2B7P KLHDC7A THAP12P5 FAM90A13 RBMY1A1 SLC25A47P1
ANOS1 IGKV2-36 DNM1P51 DUX4L52 CCDC125 REXO1L1P OR2G3 ASTN2 GRM1 EPHA7 ANKRD26P2 CYP4X1 ANKS1A DUSP19 DZANK1 TUBBP2 IGLCOR22-1 HHLA1 VWA3B GUSBP12 MRGPRG TAFA3 VN1R7P PPP1R26P4 USP17L16P
EIF2S2P5 GOSR1 DCAF4L2 RBM17P1 PLEKHS1 UTP11 ALDH1A3 CFAP54 CFB PPIAP16 SPATA31A6 GRAMD4P2 NPM1P29 FOXD4L6 CP KNOP1 RPL21P108 POM121L4P DCDC1 FREM3 CCT8L2 AOX3P GOLGA8R SLC25A13 BRWD1P3
MRGPRX3 OR4X2 GOLGA6L4 PROKR1 SSU72L3 QSER1 NCOA6 OR5P3 PRSS22 PHACTR1 METTL21A OR1A1 CAPS2 USP44 XYLT1 ECM1P2 SLC2A3P4 CICP13 MSMB ZNF788P ENAH EDA OFD1P7Y ZNF519 RAB40AL
